Organism: Bos taurus
Source: Gene Ontology annotations
Aspect: cellular component
Evidence codes: IBA biological aspect of ancestor; IEA electronic annotation

Genes annotated directly (2):
- GAR1 (GAR1 ribonucleoprotein): part of, IEA
- NHP2 (NHP2 ribonucleoprotein): part of, IBA; IEA

GO term: box H/ACA snoRNP complex
A box H/ACA small nucleolar ribonucleoprotein complex located in the nucleolus that catalyzes pseudouridylation of ribosomal RNA residues. The complex is composed of four different core proteins that assemble onto a H/ACA guide RNA scaffold that identifies specific uridines in rRNA for modification during ribosome synthesis.
Identifier: GO:0031429
Synonyms: box H/ACA small nucleolar ribonucleoprotein complex; box H/ACA snoRNP pseudouridylase complex
Parent terms: is a box H/ACA RNP complex; is a nuclear protein-containing complex; is a catalytic complex; part of nucleolus
